protein targeting to lysosome (GO:0006622)
Danio rerio, FishEnrichr library GO Biological Process GeneRIF Predicted zscore

Set type: genes predicted for the term from their co-expression with genes already linked to it

Genes (90):
rpl22, jupa, cd180, aldh1l1, igfbp1a, rpl36, tm4sf4, rab1ab, slc16a7, hsd17b4, bmp2a, mafba, cldn15lb, il6st, ifi30a, cd36, rab11a, slc7a7, sod1, lbx2, runx1, rbp4, quob, tfr2, f10,
fabp6, dlx3b, erbb3b, creb3l2, pkd2, pgk1, nox1, myo1b, grna, tp53bp2a, lpp, erbb2, fabp1b.1, met, smad1, asah2, slc34a2a, tfa, myo1cb, lum, cd2ap, mmp14b, ezra, slc26a2, kitlga,
dio1, gna12a, acvrl1, shbg, tnfrsf1a, fn1a, cav1, ihha, fzd2, slco1d1, prkar1aa, igf2b, cdo1, myo5b, hamp, krt8, cyp3a65, agt, mmp2, optn, tm4sf5, rgs2, fxyd3, sting1, col12a1a,
tp63, pdgfrb, apoa4b.1, elovl2, gamt, col1a1b, gpx4a, ush1c, leg1.1, igfbp2a, tgfb1a, fabp2, fn1b, pkz, sdc2
